Organism: Rattus norvegicus
Source: miEAA, miRWalk GO mature

microRNAs (2):
- rno-miR-145-5p
- rno-miR-9a-5p

microRNA set: GO0010667 negative regulation of cardiac muscle cell apoptotic process
